Organism: Homo sapiens
Source: Harmonizome dataset GeneRIF Biological Term Annotations
Set type: biological term
Association: gene-biological term associations from literature-supported statements describing functions of genes
Measurement: association by literature curation

Genes (9):
- CASP4 (caspase 4)
- ARFGAP2 (ARF GTPase activating protein 2)
- RIPK2 (receptor interacting serine/threonine kinase 2)
- CARD16 (caspase recruitment domain family member 16)
- GBF1 (golgi brefeldin A resistant guanine nucleotide exchange factor 1)
- PLN (phospholamban)
- CASP1 (caspase 1)
- RCHY1 (ring finger and CHY zinc finger domain containing 1)
- ARFGAP3 (ARF GTPase activating protein 3)

Gene set: cop
